groove
Danio rerio, FishEnrichr library Anatomy GeneRIF Predicted zscore

Set type: genes predicted for the term from their co-expression with genes already linked to it

Genes (41):
fzd7b, pcdh18b, sulf1, fgfr1a, frem1b, bmp3, alcamb, wnt5b, hdac1, shha, dlx3b, gli2b, gli2a, ptch2, yap1, fzd8a, hes4, greb1, hoxd4a, smo, crabp2a, fgf3, wls, gpc4, nrarpa,
dla, vangl2, amotl2a, cemip2, sec31a, notch3, her8a, net1, sae1, tbxta, selenon, lamb1a, sparc, boc, smarca4a, dld
